heparin binding
Mus musculus, miEAA, miRPathDB GO Molecular function mature

microRNAs (6):
- mmu-miR-152-3p
- mmu-miR-148a-3p
- mmu-miR-1960
- mmu-miR-201-5p
- mmu-miR-125b-2-3p
- mmu-miR-148b-3p
